GO term: pteridine-containing compound metabolic process
Species: Candidozyma auris
Database: Gene Ontology annotations
Description: The chemical reactions and pathways involving any compound containing pteridine (pyrazino(2,3-dipyrimidine)), e.g. pteroic acid, xanthopterin and folic acid.
Identifier: GO:0042558
Synonyms: pteridine and derivative metabolic process; pteridine and derivative metabolism; pteridine-containing compound metabolism
Parent terms: is a metabolic process
Child terms with annotated genes: folic acid-containing compound metabolic process (14); pteridine-containing compound biosynthetic process (14)
Aspect: biological process
Evidence codes: IEA electronic annotation

Genes annotated directly (2):
- B9J08_001330: acts upstream of or within, IEA
- CJI97_001274: acts upstream of or within, IEA

Further genes annotated to more specific terms (12):
- B9J08_005225
- B9J08_005123
- CJI97_000496
- B9J08_003791
- B9J08_003724
- CJI97_003798
- B9J08_004299
- CJI97_002730
- CJI97_005543
- CJI97_005207
- CJI97_004280
- CJI97_004361
